Organism: Homo sapiens
Source: Probes & Drugs

Targets (5):
- ATP2A1 (ATPase sarcoplasmic/endoplasmic reticulum Ca2+ transporting 1): biochemical pActivity 4.82
- CYP1A2 (cytochrome P450 family 1 subfamily A member 2): biochemical pActivity 5.4
- CYP2C19 (cytochrome P450 family 2 subfamily C member 19): biochemical pActivity 6.5
- CYP2C9 (cytochrome P450 family 2 subfamily C member 9): biochemical pActivity 5.7
- HSD17B10 (hydroxysteroid 17-beta dehydrogenase 10): biochemical pActivity 5.5

Compound: ST-1859
